# VCP-NPL4-UFD1 AAA ATPase complex

Organism: Drosophila melanogaster
Source: Gene Ontology annotations
Aspect: cellular component
Evidence codes: IBA biological aspect of ancestor

A multiprotein ATPase complex required for the efficient dislocation of ER-lumenal degradation substrates, and their subsequent proteolysis by the proteasome. In budding yeast, this complex includes Cdc48p, Npl4p and Ufd1p proteins. In mammals, this complex includes a hexamer of VCP/p97 (a cytosolic ATPase) and trimers of each of its cofactors UFD1L and NPL4 (NPLOC4) (e.g. a 6:3:3 stoichiometry).

Genes annotated directly: part of, IBA (4):
- Npl4 (Nuclear protein localization 4)
- Ufd1 (Ubiquitin fusion-degradation 1-like)
- TER94 (Transitional endoplasmic reticulum 94)
- CG12010 (uncharacterized protein)

Identifier: GO:0034098
Synonyms: p97-Ufd1-Npl4 complex
Parent terms: is a membrane protein complex; is a endoplasmic reticulum protein-containing complex; part of endoplasmic reticulum membrane
